Organism: Rattus norvegicus
Source: PathWhiz, Enrichment Map gene sets
Note: members projected from human orthologs

Genes (19):
Acat2, Dhcr24, Ebp, Lss, Pmvk, Ggps1, Cyp51, Sqle, Hmgcr, Mvd, Lipa, Msmo1, Sc5d, Fdft1, Tm7sf2, Soat1, Idi1, Hsd17b7, Fdps

Pathway: Hypercholesterolemia
Identifier: PW000221
